BMP receptor binding (GO:0070700)
Homo sapiens, miEAA, GO Annotations indirect mature

microRNAs (236):
hsa-let-7i-5p, hsa-miR-101-3p, hsa-miR-106a-5p, hsa-miR-106b-3p, hsa-miR-106b-5p, hsa-miR-1207-5p, hsa-miR-1225-3p, hsa-miR-1233-3p, hsa-miR-1237-3p, hsa-miR-124-3p, hsa-miR-1251-3p, hsa-miR-125b-5p, hsa-miR-1266-3p, hsa-miR-1273h-5p, hsa-miR-1277-5p, hsa-miR-128-3p, hsa-miR-1304-5p, hsa-miR-130a-3p, hsa-miR-130b-3p, hsa-miR-135a-5p, hsa-miR-1468-3p, hsa-miR-1470, hsa-miR-148a-3p, hsa-miR-148b-3p, hsa-miR-149-3p,
hsa-miR-152-3p, hsa-miR-17-3p, hsa-miR-17-5p, hsa-miR-181a-5p, hsa-miR-190a-3p, hsa-miR-1915-3p, hsa-miR-1915-5p, hsa-miR-193b-5p, hsa-miR-194-3p, hsa-miR-196a-3p, hsa-miR-19a-3p, hsa-miR-19b-3p, hsa-miR-203a-3p, hsa-miR-204-5p, hsa-miR-205-5p, hsa-miR-20a-5p, hsa-miR-20b-5p, hsa-miR-211-5p, hsa-miR-214-5p, hsa-miR-22-3p, hsa-miR-2276-3p, hsa-miR-2276-5p, hsa-miR-23b-3p, hsa-miR-24-3p, hsa-miR-2467-5p,
hsa-miR-26b-5p, hsa-miR-27b-3p, hsa-miR-301a-3p, hsa-miR-301b-3p, hsa-miR-30a-3p, hsa-miR-30b-3p, hsa-miR-30c-1-3p, hsa-miR-30c-2-3p, hsa-miR-30d-3p, hsa-miR-30e-3p, hsa-miR-31-5p, hsa-miR-3122, hsa-miR-3135b, hsa-miR-3145-3p, hsa-miR-3153, hsa-miR-3188, hsa-miR-3192-5p, hsa-miR-3197, hsa-miR-335-5p, hsa-miR-33a-5p, hsa-miR-33b-5p, hsa-miR-342-5p, hsa-miR-34a-5p, hsa-miR-34c-5p, hsa-miR-3609,
hsa-miR-3613-3p, hsa-miR-3619-3p, hsa-miR-3652, hsa-miR-3666, hsa-miR-3667-3p, hsa-miR-3675-3p, hsa-miR-3689a-3p, hsa-miR-3689a-5p, hsa-miR-3689b-3p, hsa-miR-3689b-5p, hsa-miR-3689c, hsa-miR-3689d, hsa-miR-3689e, hsa-miR-3689f, hsa-miR-377-5p, hsa-miR-383-3p, hsa-miR-3913-5p, hsa-miR-3918, hsa-miR-3922-5p, hsa-miR-3924, hsa-miR-3940-3p, hsa-miR-3975, hsa-miR-4252, hsa-miR-4263, hsa-miR-4284,
hsa-miR-4295, hsa-miR-4297, hsa-miR-4430, hsa-miR-4436b-3p, hsa-miR-4446-5p, hsa-miR-4457, hsa-miR-4463, hsa-miR-4469, hsa-miR-4486, hsa-miR-4499, hsa-miR-449a, hsa-miR-449b-5p, hsa-miR-450a-1-3p, hsa-miR-450b-5p, hsa-miR-4512, hsa-miR-454-3p, hsa-miR-455-3p, hsa-miR-4632-5p, hsa-miR-4649-3p, hsa-miR-4649-5p, hsa-miR-4651, hsa-miR-4664-5p, hsa-miR-4667-3p, hsa-miR-4670-5p, hsa-miR-4684-5p,
hsa-miR-4708-3p, hsa-miR-4728-5p, hsa-miR-4753-5p, hsa-miR-4755-5p, hsa-miR-4761-5p, hsa-miR-4763-3p, hsa-miR-4772-3p, hsa-miR-4781-3p, hsa-miR-4793-3p, hsa-miR-4799-5p, hsa-miR-485-5p, hsa-miR-490-3p, hsa-miR-5003-5p, hsa-miR-5006-3p, hsa-miR-5011-5p, hsa-miR-505-3p, hsa-miR-508-5p, hsa-miR-518a-5p, hsa-miR-519d-3p, hsa-miR-519d-5p, hsa-miR-526b-3p, hsa-miR-527, hsa-miR-544a, hsa-miR-548ah-5p, hsa-miR-548aj-5p,
hsa-miR-548au-3p, hsa-miR-548aw, hsa-miR-548c-3p, hsa-miR-548f-5p, hsa-miR-548g-5p, hsa-miR-548x-5p, hsa-miR-5581-5p, hsa-miR-561-5p, hsa-miR-576-5p, hsa-miR-591, hsa-miR-608, hsa-miR-6086, hsa-miR-6132, hsa-miR-6134, hsa-miR-623, hsa-miR-642a-5p, hsa-miR-6499-3p, hsa-miR-6505-5p, hsa-miR-6512-3p, hsa-miR-6513-5p, hsa-miR-6514-3p, hsa-miR-6515-3p, hsa-miR-6516-5p, hsa-miR-661, hsa-miR-6720-5p,
hsa-miR-6721-5p, hsa-miR-6729-5p, hsa-miR-6731-5p, hsa-miR-6733-5p, hsa-miR-6735-5p, hsa-miR-6737-5p, hsa-miR-6739-5p, hsa-miR-6740-5p, hsa-miR-6747-5p, hsa-miR-6749-3p, hsa-miR-6756-5p, hsa-miR-676-5p, hsa-miR-6764-5p, hsa-miR-6765-5p, hsa-miR-6766-5p, hsa-miR-6771-3p, hsa-miR-6779-5p, hsa-miR-6780a-5p, hsa-miR-6781-5p, hsa-miR-6785-5p, hsa-miR-6788-5p, hsa-miR-6799-5p, hsa-miR-6807-5p, hsa-miR-6811-3p, hsa-miR-6812-5p,
hsa-miR-6816-3p, hsa-miR-6819-5p, hsa-miR-6832-3p, hsa-miR-6836-5p, hsa-miR-6847-3p, hsa-miR-6849-3p, hsa-miR-6851-5p, hsa-miR-6857-3p, hsa-miR-6877-5p, hsa-miR-6878-5p, hsa-miR-6879-5p, hsa-miR-6880-5p, hsa-miR-6883-5p, hsa-miR-6884-5p, hsa-miR-6892-3p, hsa-miR-6894-5p, hsa-miR-7106-5p, hsa-miR-7150, hsa-miR-7152-5p, hsa-miR-7154-3p, hsa-miR-7155-5p, hsa-miR-765, hsa-miR-766-3p, hsa-miR-766-5p, hsa-miR-7703,
hsa-miR-7843-5p, hsa-miR-7847-3p, hsa-miR-7851-3p, hsa-miR-7977, hsa-miR-8085, hsa-miR-8485, hsa-miR-873-3p, hsa-miR-877-3p, hsa-miR-887-5p, hsa-miR-93-5p, hsa-miR-939-3p
